# resistance to chemicals: decreased (2-coumaric acid)

Organism: Saccharomyces cerevisiae S288C
Source: Saccharomyces Genome Database phenotype annotations

Genes whose perturbation gives this phenotype (8):
- URE2 (glutathione peroxidase): null, systematic mutation set PMID:23605494
- STE11 (mitogen-activated protein kinase kinase kinase STE11): null, systematic mutation set PMID:23605494
- FLR1 (Flr1p): null, systematic mutation set PMID:23605494
- SOD1 (superoxide dismutase SOD1): null, systematic mutation set PMID:23605494
- GPD1 (glycerol-3-phosphate dehydrogenase (NAD(+)) GPD1): null, systematic mutation set PMID:23605494
- PBS2 (mitogen-activated protein kinase kinase PBS2): null, systematic mutation set PMID:23605494
- STE20 (mitogen-activated protein kinase kinase kinase kinase STE20): null, systematic mutation set PMID:23605494
- SSK1 (mitogen-activated protein kinase kinase kinase SSK1): null, systematic mutation set PMID:23605494

Parent terms: is a resistance to chemicals: decreased
